# 3'-5' DNA helicase activity

Organism: Danio rerio
Source: Gene Ontology annotations
Aspect: molecular function
Evidence codes: IBA biological aspect of ancestor; IEA electronic annotation; ISS sequence or structural similarity

Unwinding a DNA helix in the direction 5' to 3', driven by ATP hydrolysis.

Genes annotated directly (7):
- blm (BLM RecQ like helicase): enables, IEA; IBA
- recql (RecQ helicase-like): enables, IEA; IBA
- recql4 (RecQ helicase-like 4): enables, IEA; IBA
- ercc3 (ERCC excision repair 3, TFIIH core complex helicase subunit): enables, IEA; ISS; IBA
- ascc3 (activating signal cointegrator 1 complex subunit 3): enables, IEA; ISS
- dhx9 (DExH-box helicase 9): enables, IBA
- mcm2 (minichromosome maintenance complex component 2): contributes to, IBA

Genes annotated directly: enables, IEA (10):
- fancm (FA complementation group M)
- fbh1 (F-box DNA helicase 1)
- helq (helicase, POLQ like)
- hfm1 (helicase for meiosis 1)
- mcm8 (minichromosome maintenance 8 homologous recombination repair factor)
- mcm9 (minichromosome maintenance 9 homologous recombination repair factor)
- recql5 (RecQ helicase-like 5)
- wrn (WRN RecQ like helicase)
- xrcc5 (X-ray repair complementing 5)
- xrcc6 (X-ray repair cross complementing 6)

Identifier: GO:0043138
Synonyms: 3' to 5' DNA helicase activity; ATP-dependent 3' to 5' DNA helicase activity; ATP-dependent 3'-5' DNA helicase activity
Parent terms: is a DNA helicase activity
